fused joints
Mus musculus, Mouse Genome Informatics, Mammalian Phenotype annotations of single-gene genotypes

partial or complete absence of a functional articulation point of two or more bones

Identifier: MP:0003189
Synonyms: fusion of joints; joint fusion
Parent terms: is a abnormal joint morphology
Child terms with annotated genes: fused synovial joints (2); vertebral fusion (182)

Genes whose perturbation gives this phenotype (13):
- Ank (progressive ankylosis): Ank<ank>/Ank<ank> PMID:7276519; Ank<tm1.1Kng>/Ank<tm1.1Kng> PMID:16869722
- aol: aol/aol PMID:9606425
- Bmal1 (basic helix-loop-helix ARNT like 1): Bmal1<tm1Bra>/Bmal1<tm1Bra> PMID:15739187
- Dnase1l2 (deoxyribonuclease 1-like 2): Dnase1l2<tm1(KOMP)Wtsi>/Dnase1l2<tm1(KOMP)Wtsi> PMID:23870131
- Enpp1 (ectonucleotide pyrophosphatase/phosphodiesterase 1): Enpp1<tm1Gdg>/Enpp1<tm1Gdg>; Enpp1<tm1Gdg>/Enpp1<tm1Gdg> PMID:12817751; Enpp1<ttw-Ham>/Enpp1<ttw-Ham> PMID:24770645
- Fgf9 (fibroblast growth factor 9): Fgf9<Eks>/Fgf9<+> PMID:12140681; Fgf9<tm1Zgwg>/Fgf9<+> PMID:28169396; Fgf9<tm1Zgwg>/Fgf9<tm1Zgwg> PMID:28169396
- Fgfr2 (fibroblast growth factor receptor 2): Fgfr2<tm1Schl>/Fgfr2<tm1Schl> PMID:17132737
- Gdf5 (growth differentiation factor 5): Gdf5<Rgsc451>/Gdf5<Rgsc451> PMID:17656374; Gdf5<Rgsc451>/Gdf5<+> PMID:17656374
- Gdf6 (growth differentiation factor 6): Gdf6<tm1Kng>/Gdf6<tm1Kng> PMID:12606286
- Shh (sonic hedgehog signaling molecule): Shh<Dsh>/Shh<+> PMID:15841179
- skc3: skc3/skc3 PMID:12955145
- Wnt9a (WNT family member 9A): Wnt9a<tm1.1Chha>/Wnt9a<tm1.1Chha> PMID:16818445; Wnt9a<tm2Chha>/Wnt9a<tm2Chha> PMID:16818445
- Zap70 (zeta-chain (TCR) associated protein kinase): Zap70<m1Saka>/Zap70<m1Saka> PMID:14647385

Further genes annotated to more specific terms (178):
1700067K01Rik, Abca4, Acvr1, Adamts3, Aff3, am, Arpc1b, Asxl1, Axin1, B9d2, Bmp4, Bmp7, Bptf, Brd2, Cacna1s, Capza2, Cbx5, Cdx1, Cert1, Chtop, Chuk, Cirsr, Cog6, Col4a2, Cpap,
Crim1, Deaf1, Dhrs3, Dll3, Dmrt2, Dnm3os, Dscc1, Dyrk2, Eya1, f, Fbn2, Fbrsl1, Fgf20, Fgf3, Fggy, Fkbp8, Flnb, Fut8, Gas2l2, Gli3, Gm13547, Gm5544, Gna11, Gnai3, Gramd2a,
Gt(ROSA)26Sor, Gyg1, Hes7, Hoxb3, Hoxd, Hoxd1, Hoxd10, Hoxd13, Hoxd3, Hoxd9, Hs2st1, Hvf, Hyal2, Ift140, Il12a, Jsr, Kat14, Kmt2a, Knk, Lfng, Lmo4, Lrig1, Lrp6, Ltap1, Lyplal1,
Mbtd1, mea, Mecom, Meox1, Mesp2, Mirc1, Mllt3, Msgn1, Mybphl, Mycn, Myf5, Myo9a, Nacc1, Ndc1, Nog, Noto, Npat, Npr3, Nrarp, Nsun2, Os9, Osr2, Otud7b, Pals2, Pax1,
Pds5a, Pdss2, Pdzk1, Phc1, Phc2, Plxnd1, Polb, Pole3, Pole4, Ppp1r42, Ppp5c, Prrc2b, Psen1, Psph, Rai1, Rala, Rara, Rarb, Rarg, Rf, rh, Rlim, Rnf168, Ror2, Rpgrip1l,
Rpl10a, Rpl24, Rpl38, Rps7, Rundc1, Scmh1, Scn3b, Scs, Sel1l, Selenon, Sema3a, Setd3, Setd5, Sh3pxd2a, Sirt3, Six1, skax1, Slc20a2, Slc25a4, Slc29a1, Slc35a3, Slx4, Smarcad1, Smg9, Spred1,
Ssr2, Sulf2, T, Tacc3, Tal, Tbx1, Tbx6, Tcf7l2, Tcof1, Tent5c, Tmc6, Tmem248, Trim45, Tshz1, Ttc28, Ube2g1, Uncx, us, Ushbp1, Vangl2, Wac, Wbp11, Wdr37, Wnt5a, Xbp1,
Xndc1, Zic2, Zscan2
